Organism: Homo sapiens
Source: LncTarD

Negatively regulated targets (1):
- TGFB1 (transforming growth factor beta 1): Thoracic aortic aneurysm, cell proliferation(-); PMID 32501722

Regulator (lncRNA or gene): AK131850
